Complications of Diabetes Mellitus
Homo sapiens, DisGeNET, all sources

UMLS: C0342257
Class: Disease or Syndrome

Score 0.3 or more (11):
AKR1B1, HP, VEGFA, PON1, ALDH2, HIF1A, SLC10A2, NR0B2, ABCC4, SLC51B, SLC51A

Score 0.1 to 0.3 (7):
SLC9A1 CASP9 MUC1 PLN PRKAA1 AGER RENBP

Score below 0.1, mostly text-mined (222):
ALB, TNF, REN, GLO1, HNF1A, ADIPOQ, DIANPH, OR10A4, CAT, ACE, FN1, IL17A, NOS3, MOK, CCL2, SLC5A2, FN3K, CASP1, CCN2, CTLA4, DECR1, EDN1, GCG, GPX4, HMGB1,
HNF4A, IGF1, IL6, MMP2, MTHFR, NPY, TNFRSF11B, SERPINE1, ENPP1, SERPINF1, PIK3CA, PIK3CB, PIK3CD, PIK3CG, PPARG, PRKCB, PRKCSH, CXCL12, SI, ST3GAL4, TCF7L2, THBS1, APLN, HPSE, MIOX,
AKR1B10, SETD7, MALAT1, MIR146A, ADM, AGTR1, APLNR, AHSG, ALOX15, ANGPT1, ANGPT2, AOC2, ATF3, BCL2, BCR, BMP7, BSG, CASP8, CD59, CETP, CRP, CYLD, DDOST, ATN1, EGR1,
ETV5, F2R, FLT4, MTOR, GAPDH, GC, GCK, GFER, GH1, GHR, GIP, GCLC, GLP1R, GPX1, HADHA, HFE, HLA-DQB1, AGFG1, HSPB1, HSPB2, IARS1, IGFBP3, IL15, CXCL10, INS,
INSR, PDX1, ITGAM, ITGB2, KCNQ1, KRT16, LGALS1, LGALS3, LMNA, LPA, LTA, SMAD1, MBL2, NR3C2, MME, MMP9, MPO, MSN, NFE2L2, CCN3, PAX4, PCSK1, PDC, PKD1, PON2,
PPARA, MAPK7, PROC, PTH, RDX, RFC2, RGS2, ROS1, SGCA, SHC1, SLC2A1, SLC2A4, SLC9A3, SOD1, SOD2, SPARC, STAT3, ABCC8, SUV39H1, TCF7, TEK, TERC, TGFB1, TGFBI, TM7SF2,
TNFRSF1A, TPD52, TXN, TYR, UCP1, UCP2, UCP3, VDR, EZR, VLDLR, TRPV1, WNT3, XBP1, ZMYM2, FGF23, KMT2D, PIAS1, AOC3, PEA15, RIPK1, TNFSF10, MGAM, HSPB3, CD163, KL,
EIF2AK3, DCAF1, RAPGEF5, GFPT2, ATP6AP2, AKR1A1, TXNIP, OGA, KCNQ1OT1, MMRN1, SIRT1, TXN2, PAMR1, SMPDL3B, SGSM3, MBL3P, GLOD4, ADIPOR1, ANGPTL4, DTL, GHRL, TLR9, TMEM132A, AGGF1, ANGPTL8,
KMT5AP1, SEMA6A, HAMP, TNMD, FTO, RPAIN, CNDP1, NLRP3, WIPF2, IFNL3, SLC9C1, LINC-PINT, SUMO4, MIRLET7A3, MIR125A, MIR126, MIR21, MIR34A, SOD2-OT1, MFT2, MIR3188, SIRT1-AS
